Organism: Arabidopsis thaliana
Source: Gene Ontology annotations
Aspect: biological process
Evidence codes: IMP mutant phenotype

Genes annotated directly (1):
- BPM3 (BTB/POZ/MATH-domains containing protein): acts upstream of or within, IMP PMID:22172674

Further genes annotated to more specific terms (8):
- AT1G02330 (integrator complex subunit-like protein)
- AT3G06610 (DNA-binding enhancer protein-like protein)
- MMZ3 (MMS ZWEI homologue 3)
- UVI4 (uv-b-insensitive 4)
- UEV1D-4 (ubiquitin E2 )
- MMZ1 (MMS ZWEI homologue 1)
- UVI4-LIKE (UV-B-insensitive 4-like protein)
- MMZ2 (MMS ZWEI homologue 2)

GO term: regulation of protein ubiquitination
Any process that modulates the frequency, rate or extent of the addition of ubiquitin groups to a protein.
Identifier: GO:0031396
Parent terms: is a regulation of protein modification by small protein conjugation or removal
Regulates: regulates protein ubiquitination
Child terms with annotated genes: negative regulation of protein ubiquitination (3); positive regulation of protein ubiquitination (5); regulation of protein polyubiquitination (4)
